# NR2E1 (nuclear receptor subfamily 2 group E member 1)

Organism: Homo sapiens
Source: ChEA3 tissue library, all tissues
Content: genes co-expressed with the factor in samples of this tissue

Co-expressed genes (300):
GSX2 CNN3 HMGCS1 CDO1 MOXD1 NLRP11 FOXG1 SLITRK2 TTYH1 FAM181A MACIR CREB5 FAM171B HS6ST2 LIX1 POU3F3 TAC4 TSPAN3 RP11-10D7.5 RPS5P2 IDI1 NLRP4 TUBB8P7 ACTL8 KPNA7
TUBB7P NLRP9 NLRP13 RPE65 SNCAIP MAGED1 RP1-130L23.1 ACCSL GPM6B HNRNPA1P8 GLI3 GCSH TPRXL GDF9 TUBB8 CKB ZAR1L DOK5 VCAM1 TUBBP5 RO60 ZNF840P LHFPL6 RP11-690I21.3 RP11-12A20.7
CEP89 MSMO1 MKRN6P H1-8 TUBB8P4 PABPN1L C11orf40 OTX2 PHYHIPL KCNK10 FEZ1 SALL3 TUBB8B MAGED2 HMGN2 TRIM77 OOEP ADGRV1 SUV39H2 SLC1A3 TUBB8P9 FAM180B BOD1 EBLN1 WEE2
SH3BGRL YWHAQ ZP4 IP6K2 BTBD17 ABC14-864958H18.2 DENND1A FABP7 PSRC1 CFAP58 ARB2A HSD11B1L NCAN FAM220A PTPRZ1 PTBP2 SPATA2P1 EZHIP PROSER1 ZAR1 NLRP5 SEPTIN11 REC114 SYT11 PNMA1
TECTA TUBB8P10 BCL2L10 HSF2BP KHDRBS2 ZP2 AIF1L GTF2A1L GABRB2 RP3-454G6.2 NLGN3 EXOC5 PAIP1 DHX40 PRDM16 FIGLA SRP9 SEMA5B RP1-253B10.1 MAGED4B CCNJ SRI VEPH1 DPPA3 ZP1
APBB2 CCNB3 RCN2 TSPAN5 ACAT2 PLEKHG1 TUBB2B CTD-3138B18.4 SOHLH2 PSPHP1 RP3-393P12.1 NDST4 SUPT20HL2 CDH2 USB1 PDE6C PADI6 CMIP BTG4 LHX2 H1-1 ARL6IP6 CLEC18C MTRNR2L12 WASF1
RP11-539G18.1 KLHL32 GEMIN5 IGSF11 UNC13C KASH5 FAM13A POLR2M ZNF300P1 SLC6A5 OOSP2 EPHA7 EIF4E1B TMEM254 LRP2 CUL5 PCP4L1 TRIM9 MEIS2 OR8G5 MSRA DLGAP5 AP000866.1 WSB1 GSX1
CTC-338M12.13 KHDC3L PTN HMGN3 DNMT1 RP3-468K18.7 ELOVL2 SKP2 ADAD1 LRP4 KCTD21 MOB3B EMX1 COPS8 DPPA5 HPF1 NCAPD2P1 CH507-42P11.2 TUBB8P6 PNMA2 PTTG1 DMRTB1 FDFT1 TLE6 BMP15
PDPN BRI3P1 AGPAT4 EFNB2 PHEX GOLGA7 RP11-216L13.21 GDAP1 DIPK1C EID1 CCDC90B CRISPLD1 HNRNPH2 MACROH2A2 NKAIN3 RORB FUT9 HDAC9 FOXD4L3 RPL23AP30 SH2D4A SLC38A8 ZBTB33 ZNF155 ZNF470
IFT81 RIIAD1 ZC2HC1B RNF38 ZNF566 RFX4 SCRN1 C2orf15 FAM182B FAM228A MBIP MPPED2 PDGFD KLHL11 ZP3 SETBP1 PDE8B AURKC CNBD1 SRGAP3 PSPH MED17 SOX1 NDUFS3 PIWIL3
SSX7 ZKSCAN1 GRM3 CHST10 LY6G6E C10orf53 OXR1 POLB IMPACT LMO3 TMEM47 ADGRB3 SOX5 ABCC6P1 MMD2 ARB2BP ATP1B2 ZNF215 NCBP2 CRYZP1 QKI ACTR3B BARD1 CDON FZD3
MLC1 WSCD1 MAGED4 POLI SLC9A6 MARCHF3 ZNF704 SPDYC ILDR2 AURKA APBA2 POLD3 CCDC15 ARMC2 ARL2BP SMN2 WDR48 CCND2 CFL1P1 RP11-81A1.3 LRRC3B SAXO1 ST8SIA1 TOX SPAG16
